Gene set: regulation of hematopoietic stem cell differentiation (GO:1902036)
Species: Drosophila melanogaster
Database: FlyEnrichr library GO Biological Process GeneRIF
Set type: genes linked to the term through PubMed papers that mention both

Genes (14):
- asrij (asrij)
- aub (aubergine)
- cact (cactus)
- Cbl (Cbl proto-oncogene)
- dl (dorsal)
- dpp (decapentaplegic)
- hh (hedgehog)
- jumu (jumeau)
- kn (knot)
- Myc (Myc)
- Pvr (PDGF- and VEGF-receptor related)
- sd (scalloped)
- ush (u-shaped)
- yki (yorkie)
